Organism: Homo sapiens
Source: Gene Ontology annotations
Aspect: biological process
Evidence codes: IBA biological aspect of ancestor; IDA direct assay; IEA electronic annotation; ISS sequence or structural similarity

Genes annotated directly (7):
- BMPR2 (bone morphogenetic protein receptor type 2): involved in, IEA
- CXCL12 (C-X-C motif chemokine ligand 12): involved in, IEA
- DSCAM (DS cell adhesion molecule): involved in, IDA PMID:18585357; IBA; IEA
- MEGF8 (multiple EGF like domains 8): involved in, ISS (occurs in trigeminal nerve; occurs in dorsal root ganglion; occurs in radial nerve; occurs in vagus nerve); IEA
- NRP1 (neuropilin 1): involved in, ISS (occurs in retinal ganglion cell; occurs in optic chiasma); IEA
- SEMA5A (semaphorin 5A): involved in, ISS (occurs in habenulo-interpeduncular tract)
- VEGFA (vascular endothelial growth factor A): involved in, ISS (occurs in retinal ganglion cell; occurs in optic chiasma); IEA

GO term: positive regulation of axon extension involved in axon guidance
Any process that activates, maintains or increases the frequency, rate or extent of axon extension involved in axon guidance.
Identifier: GO:0048842
Synonyms: up regulation of axon extension involved in axon guidance; up-regulation of axon extension involved in axon guidance; upregulation of axon extension involved in axon guidance
Parent terms: is a positive regulation of axon extension; is a regulation of axon extension involved in axon guidance; is a positive regulation of chemotaxis
Regulates: positively regulates axon extension involved in axon guidance
